Organism: Sus scrofa
Source: Gene Ontology annotations
Aspect: biological process
Evidence codes: IEA electronic annotation

Genes annotated directly (3):
- CLP1 (cleavage factor polyribonucleotide kinase subunit 1): involved in, IEA
- CSTF1 (cleavage stimulation factor subunit 1): involved in, IEA
- CSTF3 (cleavage stimulation factor subunit 3): involved in, IEA

Further genes annotated to more specific terms (3):
- NCBP2 (nuclear cap binding protein subunit 2)
- NCBP1 (nuclear cap binding protein subunit 1)
- CDC73 (cell division cycle 73)

GO term: regulation of mRNA 3'-end processing
Any process that modulates the frequency, rate or extent of mRNA 3'-end processing, any process involved in forming the mature 3' end of an mRNA molecule.
Identifier: GO:0031440
Parent terms: is a regulation of mRNA processing
Regulates: regulates mRNA 3'-end processing
Child terms with annotated genes: positive regulation of mRNA 3'-end processing (3)
